Transcription factor: ZNF644 (zinc finger protein 644)
Species: Homo sapiens
Database: ChEA3 tissue library, hematopoietic
Content: genes co-expressed with the factor in samples of this tissue

Co-expressed genes (300):
HIGD1AP12, RP11-671M22.4, AMD1P3, RP11-369G6.2, SEPTIN7P4, GPX5, RP11-251G23.2, RP11-158D2.1, NXF4, RP11-56L13.6, MTMR3, RPL13P4, CEP63, AC009518.2, STON1, RP11-597A11.3, CENPC, RBMX2P5, OMG, GGT6, C2orf76, KHDC1L, RP11-402G3.3, CCT6A3P, NEK4,
ASB11, ANKRD62, ZNF624, MOGAT3, MYH7B, DRAXIN, NIPA2P5, NEPNP, RNF222, SLC1A2, AC016142.1, AC104981.1, AL133335.1, RP11-728D14.6, RP5-966M1.5, ZSCAN16, PCDHA9, VIRMA, RPL31P28, LRRC37A3, RPS3AP26, RP3-452M16.1, TINCR, CFTR, UBAP1L,
AC019181.3, TFAP4, PYGM, USP7, MRPS17P1, PIGR, IFIT6P, SLC28A2, LDHAL6FP, SHE, RP3-431C21.1, HOGA1, NPFFR1, MAS1, RP11-611O2.3, UEVLD, AC007163.1, PAX4, RP11-585F1.6, AC124914.3, PRSS27, SV2C, GOLGA2P5, TSPAN10, RP13-130D24.1,
THAP5, MDM2, YWHAQP5, ARHGAP42P5, RP11-166O4.4, KIR3DX1, LRRC74BNL, TERB2, RP11-290L7.5, RP11-15G8.1, AC066615.1, WWOX, FAM9B, BSND, CFAP74, PPP1CB, RP4-706A16.3, ATP1A2, LRRD1, SPIN2B, CTRC, VSTM4, ARHGEF4, KSR2, FBXW4P1,
CLPP, KCNK3, FOXK2, KCNMB4, FBXO27, RFTN2, RGS17, HEATR3, MAPT, RSPH10B, CMB9-22P13.1, HAMP, RSPH10B2, AL137860.1, RPL7P32, AC024592.12, POLK, METTL6, RPL21P119, CCNH, RP11-23E10.4, SLC30A2, RP11-767N6.2, ZDHHC8BP, CENPL,
CTC-543D15.1, WNT2B, EEF1A1P13, STRN3, PABPC1P11, SCAPER, RP11-761B3.1, TMEM130, RPL21P122, ARID2, PNMA2, RP11-382N13.3, RP11-52B19.10, RP11-368M16.3, SWT1, KCNMB1, TMC7, RP11-699A7.1, CTD-2192J16.15, RPLP0P2, SESTD1, FBXL2, MIDEAS, PIPOX, RPL7P23,
GALNT16, CHST6, EEF1A1P14, RP11-260N14.1, MPPED2, AC013470.8, AC109829.2, RPL21P126, PTGR2, RPS3AP5, PDE4C, LINC00674, IPO5P1, TRPV3, AP001258.5, HAP1, TTC16, CA13, SAMD5, FRMD1, DDX10P2, TACC2, RP11-820K3.3, RP11-113D6.10, RP11-58C22.1,
AC012454.4, TBX4, ABHD18, SEC14L6, WFDC8, DUOX1, CLDN4, DMC1, ZFP14, ZNF843, FER1L4, PRR27, RPS3AP40, MTBP, GEMIN2, SNX32, AC006386.1, AC012005.1, CD320, FTLP6, RP1-76C18.1, SYP, SCAI, DNAJC24, RPS3AP6,
LRIG2, CTD-2554C21.2, AC073657.1, RAET1E, TERB1, RGS9, AC141586.5, OR7E87P, SAA2, CTD-2336H13.1, CCDC38, Z97634.3, RP11-208P4.1, FAM76A, MLLT3, AB019441.29, NPTXR, SOCS5P2, CNGB1, USHBP1, WNT7A, RPL7P9, ADGRV1, FAM78B, SLC25A34,
CTRL, LL0XNC01-16G2.1, RP11-108K3.5, ZNF708, PDZD7, NECTIN4, CA14, EFCAB12, ABCB5, CA6, PRKAA2, FUT2, TCF23, AC055733.1, CLEC2D, TXNDC15, RP11-44F14.1, ASAP3, MYT1L, GRAMD2A, SAMD8, BPIFB5P, HAUS5, RAB42, NPM1P9,
PDZK1, RPS27P16, EEF1A1P19, WDR93, ATP9B, LRRC8E, SLC29A4, C2CD4A, ACBD7, MOCS3, DPH6, VENTXP4, PEAK3, ERN2, ZNF430, ANKRD36B, AKR1D1, METTL21A, ZNF850, NDE1P2, AL596220.1, RP11-526I8.2, STAC2, KLHDC1, ANKS4B,
USP9YP3, ZBTB3, IQANK1, HNF1A, MTFMT, GREM2, ZNF280D, UGT1A1, SRSF4, CTD-2206N4.4, C2, HYAL1, RPS11P6, CPT1C, ZNF221, STMND1, KCNE4, DRC3, AC093106.4, RP11-490K7.4, RP11-617J18.1, RP11-355O1.7, ICE2P1, PRKN, UGT8
